Organism: Homo sapiens
Source: Gene Ontology annotations
Aspect: cellular component
Evidence codes: IBA biological aspect of ancestor; IDA direct assay; IPI physical interaction

Genes annotated directly (2):
- ANG (angiogenin): part of, IDA PMID:3470787; IPI with RNH1 PMID:3470787
- RNH1 (ribonuclease/angiogenin inhibitor 1): part of, IPI with ANG PMID:3470787; IBA

GO term: angiogenin-PRI complex
A stable heterodimer of angiogenin and placental ribonuclease inhibitor; interaction between angiogenin and PRI prevents angiogenin binding to its receptor to stimulate angiogenesis.
Identifier: GO:0032311
Synonyms: angiogenin-placental ribonuclease inhibitor complex
Parent terms: is a extracellular protein-containing complex
